Organism: Schizosaccharomyces pombe
Source: PomBase single-locus phenotype annotations

Genes whose perturbation gives this phenotype (1):
- pma1 (P3-type proton ATPase Pma1): pma1-1 (amino_acid_mutation, Not assayed or wild type, cell growth assay) PMID:2832071

Phenotype: resistance to ethidium bromide
An increased chemical resistance phenotype observed in the vegetative growth phase of the life cycle in which cells grow in the presence of a higher concentration of ethidium bromide than normal.
Identifier: FYPO:0001432
Synonyms: resistance to EtBr; resistance to ethidium bromide during vegetative growth; resistant to ethidium bromide
Parent terms: is a increased resistance to chemical during vegetative growth
